Compound: CX546
Species: Homo sapiens
Database: DGIdb

Targets (4):
- GRIA3 (glutamate ionotropic receptor AMPA type subunit 3): modulator; GuideToPharmacology
- GRIA2 (glutamate ionotropic receptor AMPA type subunit 2): modulator; GuideToPharmacology
- GRIA1 (glutamate ionotropic receptor AMPA type subunit 1): modulator; GuideToPharmacology
- GRIA4 (glutamate ionotropic receptor AMPA type subunit 4): modulator; GuideToPharmacology
